Disease: hypertensive retinopathy
Species: Rattus norvegicus
Database: Alliance of Genome Resources disease annotations
Description: Degenerative changes to the RETINA due to HYPERTENSION.
Identifier: DOID:11561
Synonyms: Hypertensive Retinopathies
Parent terms: is a hypertension; is a retinal disease
Evidence codes: IEA electronic annotation

Associated genes (1):
- Crp (C-reactive protein): marker via orthology, IEA based on CRP (Hsa)
